increased cochlear inner hair cell number
Mus musculus (genes given as human orthologs), Harmonizome dataset MPO Gene-Phenotype Associations

increased number (or more than the expected single row) of the flask-shaped inner hair sensory cells of the organ of Corti (Mammalian Phenotype Ontology, MP_0004395)

Link: http://www.informatics.jax.org/searches/Phat.cgi?id=MP:0004395
Set type: phenotype
Association: gene-phenotype associations from phenotyping studies of knockout mice
Measurement: association by various assays depending on phenotype

Genes (13):
- CDKN1B (cyclin dependent kinase inhibitor 1B)
- CHD7 (chromodomain helicase DNA binding protein 7)
- EMX2 (empty spiracles homeobox 2)
- EYA1 (EYA transcriptional coactivator and phosphatase 1)
- FGFR1 (fibroblast growth factor receptor 1)
- HES1 (hes family bHLH transcription factor 1)
- HES5 (hes family bHLH transcription factor 5)
- JAG1 (jagged canonical Notch ligand 1)
- JAG2 (jagged canonical Notch ligand 2)
- NOG (noggin)
- NR2F1 (nuclear receptor subfamily 2 group F member 1)
- PTK7 (protein tyrosine kinase 7 (inactive))
- SIX1 (SIX homeobox 1)
